Organism: Dictyostelium discoideum
Source: Gene Ontology annotations
Aspect: molecular function
Evidence codes: ISS sequence or structural similarity

Genes annotated directly (1):
- coxA (cytochrome c oxidase assembly protein): enables, ISS

Further genes annotated to more specific terms (4):
- cyb5r1 (NADH-cytochrome b5 reductase)
- DDB_G0275647 (cytochrome b5 domain-containing protein)
- redA (NADPH-cytochrome-P450 oxidoreductase)
- redB (NADPH-cytochrome-P450 oxidoreductase)

GO term: oxidoreductase activity, acting on NAD(P)H, heme protein as acceptor
Catalysis of an oxidation-reduction (redox) reaction in which NADH or NADPH acts as a hydrogen or electron donor and reduces a heme protein.
Identifier: GO:0016653
Synonyms: oxidoreductase activity, acting on NADH or NADPH, haem protein as acceptor
Parent terms: is a oxidoreductase activity, acting on NAD(P)H
Child terms with annotated genes: NADPH-hemoprotein reductase activity (2); cytochrome-b5 reductase activity, acting on NAD(P)H (2)
